Gene list: MP_HYPOCHROMIC_ANEMIA
Species: Mus musculus
Database: MSigDB 2026.2.Mm, Mammalian Phenotype Ontology
Description: hemoglobin deficiency resulting from a reduction in the concentration of hemoglobin in red cells, resulting in insufficient oxygenation of tissues and organs
Exact source: MP:0008387

Members (21):
- Traf6 (TNF receptor-associated factor 6)
- Cpox (coproporphyrinogen oxidase)
- Steap3 (STEAP family member 3)
- Nckap1l (NCK associated protein 1 like)
- Tfrc (transferrin receptor)
- Heph (hephaestin)
- Spta1 (spectrin alpha, erythrocytic 1)
- Uros (uroporphyrinogen III synthase)
- Ank1 (ankyrin 1, erythroid)
- Slc40a1 (solute carrier family 40 (iron-regulated transporter), member 1)
- Slc12a4 (solute carrier family 12, member 4)
- Il10 (interleukin 10)
- Fech (ferrochelatase)
- Trf (transferrin)
- Tent5c (terminal nucleotidyltransferase 5C)
- Picalm (phosphatidylinositol binding clathrin assembly protein)
- Slc11a2 (solute carrier family 11 (proton-coupled divalent metal ion transporters), member 2)
- Polg (polymerase (DNA directed), gamma)
- Kcne2 (potassium voltage-gated channel, Isk-related subfamily, gene 2)
- Exoc6 (exocyst complex component 6)
- Atp4a (ATPase, H+/K+ exchanging, gastric, alpha polypeptide)
